microRNA set: mitocytosis (GO:0160040)
Species: Mus musculus
Database: miEAA, GO Annotations indirect mature

microRNAs (36):
mmu-miR-105, mmu-miR-1195, mmu-miR-1199-5p, mmu-miR-139-5p, mmu-miR-150-5p, mmu-miR-15a-5p, mmu-miR-17-5p, mmu-miR-1971, mmu-miR-1981-5p, mmu-miR-26a-5p, mmu-miR-291a-3p, mmu-miR-294-3p, mmu-miR-295-3p, mmu-miR-297a-5p, mmu-miR-298-5p, mmu-miR-301b-3p, mmu-miR-302a-3p, mmu-miR-302b-3p, mmu-miR-302d-3p, mmu-miR-3082-5p, mmu-miR-3089-5p, mmu-miR-3099-3p, mmu-miR-30e-5p, mmu-miR-3110-5p, mmu-miR-363-5p,
mmu-miR-425-5p, mmu-miR-5125, mmu-miR-5127, mmu-miR-5135, mmu-miR-665-3p, mmu-miR-706, mmu-miR-709, mmu-miR-759, mmu-miR-7b-5p, mmu-miR-804, mmu-miR-876-5p
